GO term: CMP-N-acetylneuraminate monooxygenase activity
Species: Danio rerio
Database: Gene Ontology annotations
Description: Catalysis of the reaction: CMP-N-acetyl-beta-neuraminate + 2 Fe(II)-[cytochrome b5] + 2 H+ + O2 = CMP-N-glycoloyl-beta-neuraminate + 2 Fe(III)-[cytochrome b5] + H2O.
Identifier: GO:0030338
Synonyms: CMP-N-acetylneuraminic acid hydroxylase activity
Parent terms: is a oxidoreductase activity, acting on paired donors, with incorporation or reduction of molecular oxygen, another compound as one donor, and incorporation of one atom of oxygen
Aspect: molecular function
Evidence codes: IBA biological aspect of ancestor; IEA electronic annotation

Genes annotated directly (1):
- cmah (cytidine monophospho-N-acetylneuraminic acid hydroxylase): enables, IEA; IBA
